Organism: Homo sapiens
Source: Harmonizome dataset HMDB Metabolites of Enzymes
Set type: metabolite
Association: protein-metabolite associations by manual literature curation
Measurement: association by literature curation

Genes (108):
- AGK (acylglycerol kinase)
- AKAP13 (A-kinase anchoring protein 13)
- ARAF (A-Raf proto-oncogene, serine/threonine kinase)
- ARHGAP29 (Rho GTPase activating protein 29)
- ARHGAP45 (Rho GTPase activating protein 45)
- ARHGEF2 (Rho/Rac guanine nucleotide exchange factor 2)
- ARHGEF28 (Rho guanine nucleotide exchange factor 28)
- AWAT1 (acyl-CoA wax alcohol acyltransferase 1)
- AWAT2 (acyl-CoA wax alcohol acyltransferase 2)
- BRAF (B-Raf proto-oncogene, serine/threonine kinase)
- CDC42BPA (CDC42 binding protein kinase alpha)
- CDC42BPB (CDC42 binding protein kinase beta)
- CDC42BPG (CDC42 binding protein kinase gamma)
- CDIPT (CDP-diacylglycerol--inositol 3-phosphatidyltransferase)
- CDS1 (CDP-diacylglycerol synthase 1)
- CDS2 (CDP-diacylglycerol synthase 2)
- CEL (carboxyl ester lipase)
- CHPT1 (choline phosphotransferase 1)
- CIT (citron rho-interacting serine/threonine kinase)
- DAGLA (diacylglycerol lipase alpha)
- DAGLB (diacylglycerol lipase beta)
- DEF8 (differentially expressed in FDCP 8 homolog)
- DGAT1 (diacylglycerol O-acyltransferase 1)
- DGAT2 (diacylglycerol O-acyltransferase 2)
- DGAT2L6 (diacylglycerol O-acyltransferase 2 like 6)
- DGKA (diacylglycerol kinase alpha)
- DGKB (diacylglycerol kinase beta)
- DGKD (diacylglycerol kinase delta)
- DGKE (diacylglycerol kinase epsilon)
- DGKG (diacylglycerol kinase gamma)
- DGKH (diacylglycerol kinase eta)
- DGKI (diacylglycerol kinase iota)
- DGKK (diacylglycerol kinase kappa)
- DGKQ (diacylglycerol kinase theta)
- GAL3ST1 (galactose-3-O-sulfotransferase 1)
- GMIP (GEM interacting protein)
- KSR1 (kinase suppressor of ras 1)
- KSR2 (kinase suppressor of ras 2)
- LIPC (lipase C, hepatic type)
- LIPE (lipase E, hormone sensitive type)
- LIPF (lipase F, gastric type)
- LIPG (lipase G, endothelial type)
- LPL (lipoprotein lipase)
- MOGAT1 (monoacylglycerol O-acyltransferase 1)
- MOGAT2 (monoacylglycerol O-acyltransferase 2)
- MOGAT3 (monoacylglycerol O-acyltransferase 3)
- MYO9B (myosin IXB)
- PCYT1A (phosphate cytidylyltransferase 1A, choline)
- PGS1 (phosphatidylglycerophosphate synthase 1)
- PITPNM1 (phosphatidylinositol transfer protein membrane associated 1)
- PLCB1 (phospholipase C beta 1)
- PLCB2 (phospholipase C beta 2)
- PLCB3 (phospholipase C beta 3)
- PLCB4 (phospholipase C beta 4)
- PLCD1 (phospholipase C delta 1)
- PLCD3 (phospholipase C delta 3)
- PLCD4 (phospholipase C delta 4)
- PLCE1 (phospholipase C epsilon 1)
- PLCG1 (phospholipase C gamma 1)
- PLCG2 (phospholipase C gamma 2)
- PLCH1 (phospholipase C eta 1)
- PLCH2 (phospholipase C eta 2)
- PLCZ1 (phospholipase C zeta 1)
- PLEKHM1 (pleckstrin homology and RUN domain containing M1)
- PLEKHM3 (pleckstrin homology domain containing M3)
- PLPP1 (phospholipid phosphatase 1)
- PLPP2 (phospholipid phosphatase 2)
- PLPP3 (phospholipid phosphatase 3)
- PNLIP (pancreatic lipase)
- PNLIPRP1 (pancreatic lipase related protein 1)
- PNLIPRP2 (pancreatic lipase related protein 2 (gene/pseudogene))
- PNLIPRP3 (pancreatic lipase related protein 3)
- PNPLA2 (patatin like domain 2, triacylglycerol lipase)
- PNPLA3 (patatin like domain 3, 1-acylglycerol-3-phosphate O-acyltransferase)
- PNPLA4 (patatin like domain 4, phospholipase and triacylglycerol lipase)
- PRKCA (protein kinase C alpha)
- PRKCB (protein kinase C beta)
- PRKCD (protein kinase C delta)
- PRKCE (protein kinase C epsilon)
- PRKCG (protein kinase C gamma)
- PRKCH (protein kinase C eta)
- PRKCI (protein kinase C iota)
- PRKCQ (protein kinase C theta)
- PRKCZ (protein kinase C zeta)
- PRKD1 (protein kinase D1)
- PRKD2 (protein kinase D2)
- PRKD3 (protein kinase D3)
- RAF1 (Raf-1 proto-oncogene, serine/threonine kinase)
- RAPGEF2 (Rap guanine nucleotide exchange factor 2)
- RASGRP1 (RAS guanyl releasing protein 1)
- RASGRP2 (RAS guanyl releasing protein 2)
- RASGRP4 (RAS guanyl releasing protein 4)
- RASSF1 (Ras association domain family member 1)
- ROCK1 (Rho associated coiled-coil containing protein kinase 1)
- ROCK2 (Rho associated coiled-coil containing protein kinase 2)
- SGMS1 (sphingomyelin synthase 1)
- SGMS2 (sphingomyelin synthase 2)
- SLC27A1 (solute carrier family 27 member 1)
- STAC3 (SH3 and cysteine rich domain 3)
- TNS2 (tensin 2)
- TRPC3 (transient receptor potential cation channel subfamily C member 3)
- TRPC6 (transient receptor potential cation channel subfamily C member 6)
- TRPC7 (transient receptor potential cation channel subfamily C member 7)
- UNC13A (unc-13 homolog A)
- UNC13B (unc-13 homolog B)
- UNC13C (unc-13 homolog C)
- VAV2 (vav guanine nucleotide exchange factor 2)
- VAV3 (vav guanine nucleotide exchange factor 3)

Gene list: DG(20:3n6/0:0/22:5n3)
Link: http://www.hmdb.ca/metabolites/HMDB56330
